# LINC02577

Organism: Homo sapiens
Source: Enrichr library lncHUB lncRNA Co-Expression
Set type: genes whose expression correlates most with the named gene across public RNA-seq samples
Resource: https://amp.pharm.mssm.edu/lnchub/

Genes (100):
ACTR3, ADAM9, ADGRF4, ADORA2B, AGFG1, AGO2, AHR, AIM2, ANKLE2, ANKRD36C, ANLN, ANXA2, ARPC1A, ARPC1B, ASPH, BACH1, BCL10, BLID, BMAL2, C10orf55, CASP4, CCDC71L, CDCP1, CDH3, CEP55,
CGAS, CKAP2L, CMIP, DCBLD1, DDX21, DDX60L, DNTTIP1, DUS4L, ENTPD7, EPSTI1, ERO1A, ERV3-1, EXT1, FGD6, FNDC3B, FOSL1, GJB3, GLRX3, GSDMC, IL15RA, INHBA, ITGA2, ITGB4, KIF18A, KPNA7,
KYNU, LAMB3, MEAK7, MLKL, MSANTD3, MYO1B, NABP1, NAMPT, NEMP2, NIP7, NMI, OSMR, P2RY6, PANX1, PARP12, PLAU, PLAUR, PLEC, PLEK2, PLSCR1, PPP4R1, PTBP3, PTPN12, PUS7, RASAL2,
RBMS1, RIN1, RINT1, RNF149, RNF213, RPS6KA4, S100A10, SACK1A, SAMD9, SLC16A3, SLC25A43, SLFN5, SMURF1, SPINT4, SRPX2, STK17A, TAP2, TNFRSF10A, TNIP3, TSC22D2, UBA6, VMP1, ZC3H12A, ZDHHC21, ZNF267
